Organism: Escherichia coli K-12
Source: Gene Ontology annotations
Aspect: biological process
Evidence codes: EXP inferred from experiment; IEA electronic annotation; IMP mutant phenotype

Genes annotated directly (5):
- hchA (protein/nucleic acid deglycase 1): acts upstream of or within, IMP PMID:21696459
- kefC (K(+) : H(+) antiporter KefC): acts upstream of or within, IMP PMID:8594323 | involved in, IEA
- ydbD (DUF2773 domain-containing protein YdbD): acts upstream of or within, EXP PMID:17846588
- yjjQ (DNA-binding transcriptional repressor YjjQ): acts upstream of or within, IMP PMID:17846588
- yqiI (putative fimbrial protein YqiI): acts upstream of or within, IMP PMID:17846588

Further genes annotated to more specific terms (9):
yeaE, dkgB, gldA, yhbO, gloB, yajL, dkgA, gpr, gloA

GO term: response to methylglyoxal
Any process that results in a change in state or activity of a cell or an organism (in terms of movement, secretion, enzyme production, gene expression, etc.) as a result of a methylglyoxal stimulus. Methylglyoxal is a 2-oxoaldehyde derived from propanal.
Identifier: GO:0051595
Synonyms: response to pyruvaldehyde
Parent terms: is a response to ketone
Child terms with annotated genes: cellular response to methylglyoxal (10)
